# HP_DECREASED_PATELLAR_REFLEX

Organism: Homo sapiens
Source: MSigDB 2026.2.Hs, Human Phenotype Ontology

Decreased patellar reflex. Decreased intensity of the patellar reflex (also known as the knee jerk reflex). [https://orcid.org/0000-0002-0736-9199]

Members (13):
- HADHB (hydroxyacyl-CoA dehydrogenase trifunctional multienzyme complex subunit beta)
- DYNC1H1 (dynein cytoplasmic 1 heavy chain 1)
- HADHA (hydroxyacyl-CoA dehydrogenase trifunctional multienzyme complex subunit alpha)
- LDB3 (LIM domain binding 3)
- PNPLA6 (patatin like domain 6, lysophospholipase)
- BICD2 (BICD cargo adaptor 2)
- FBLN5 (fibulin 5)
- PPP2R5C (protein phosphatase 2 regulatory subunit B'gamma)
- HSPB8 (heat shock protein family B (small) member 8)
- ATP9A (ATPase phospholipid transporting 9A)
- REEP1 (receptor accessory protein 1)
- BAG3 (BAG cochaperone 3)
- MYH14 (myosin heavy chain 14)

Exact source: HP:0011808
